CEBPG (CCAAT enhancer binding protein gamma) (part 2 of 2)
Homo sapiens, TFLink, small- and large-scale evidence

Targets, continued:
MRPS17 MRPS18B MRPS18C MRPS2 MRPS21 MRPS24 MRPS26 MRPS27 MRPS28 MRPS30 MRPS31 MRPS33 MRRF MRTFA MS4A3 MSANTD3 MSI2 MSL1 MSL2 MSMO1 MSMP MST1 MSTO1 MT1B MT1F
MT2A MTA2 MTAP MTARC1 MTARC2 MTBP MTCH2 MTCL1 MTCL2 MTERF1 MTERF4 MTF1 MTF2 MTFR1 MTFR2 MTHFD1 MTHFD1L MTHFD2 MTHFD2L MTIF2 MTLN MTMR12 MTMR14 MTMR4 MTMR7
MTMR9 MTO1 MTOR MTPAP MTPN MTRF1 MTRR MTSS1 MTTP MUC15 MUL1 MUSTN1 MVB12A MVB12B MVK MVP MX2 MXD1 MXI1 MXRA7 MYADM MYB MYBL1 MYBPC1 MYBPHL
MYC MYCBP2 MYCBPAP MYCL MYDGF MYEF2 MYG1 MYH10 MYH11 MYH9 MYL12A MYL12B MYL6 MYL6B MYLK MYLK3 MYNN MYO10 MYO15A MYO18A MYO18B MYO1A MYO1B MYO1F MYO1H
MYO5A MYO5B MYO7A MYO9A MYO9B MYOCOS MYOM1 MYOM3 MYRF MZF1 MZT1 MZT2B N4BP1 N4BP2L1 N4BP2L2 NAA15 NAA30 NAA38 NAA50 NAA60 NAA80 NAAA NAALADL2 NAB1 NAB2
NABP2 NACA NACA2 NACC1 NADK NADK2 NADSYN1 NAF1 NAGPA NAGS NALF1 NAMPT NANOS2 NANS NAPA NARS1 NARS2 NAT1 NAT10 NAT14 NAT8 NAT9 NAV2 NAV3 NAXD
NBAS NBEAL1 NBL1 NBPF15 NBPF19 NBR1 NCAM1 NCAM2 NCAPG NCAPH NCAPH2 NCBP1 NCBP2 NCBP2AS2 NCBP3 NCOA2 NCOA3 NCOA4 NCOA5 NCOA7 NCR3LG1 NCSTN NDC80 NDE1 NDEL1
NDOR1 NDRG1 NDRG4 NDUFA11 NDUFA12 NDUFA2 NDUFA8 NDUFA9 NDUFAB1 NDUFAF1 NDUFAF2 NDUFAF3 NDUFAF5 NDUFAF7 NDUFB1 NDUFB11 NDUFB3 NDUFB6 NDUFB7 NDUFC2 NDUFC2-KCTD14 NDUFS1 NDUFS2 NDUFS3 NDUFS4
NDUFS7 NDUFV1 NDUFV2 NECAP1 NECAP2 NEDD4 NEDD4L NEK10 NEK3 NEK4 NEK6 NEK7 NEK8 NEK9 NEMF NEMP1 NET1 NEU1 NEURL1 NEXMIF NF1 NFASC NFAT5 NFATC3 NFE2L1
NFE2L2 NFIA NFIB NFIC NFIL3 NFKB2 NFKBIA NFKBIB NFKBID NFKBIL1 NFKBIZ NFRKB NFU1 NFX1 NFXL1 NFYA NGEF NGLY1 NGRN NHEJ1 NHLRC1 NHP2 NHSL1 NHSL2 NIBAN1
NIBAN2 NICN1 NID2 NIF3L1 NIFK NINJ1 NINL NIPA1 NIPA2 NIPAL1 NIPAL2 NIPAL3 NIPSNAP2 NISCH NIT1 NIT2 NKAIN1 NKAIN4 NKAP NKIRAS1 NKIRAS2 NKX2-1 NKX6-3 NLE1 NLGN1
NLK NLN NLRC4 NLRP1 NLRP12 NLRP2 NME1 NME2 NME6 NME9 NMNAT1 NMNAT2 NMRAL1 NMT1 NMUR1 NNMT NOC3L NOC4L NODAL NOL10 NOL11 NOL12 NOL3 NOL6 NOL7
NOL9 NOLC1 NOMO3 NOP10 NOP2 NOP53 NOS1 NOS2 NOS3 NOSIP NOTCH1 NOTCH2NLA NOTUM NOX1 NOX5 NOXA1 NPBWR1 NPFFR2 NPHP1 NPHP3 NPHP4 NPHS2 NPLOC4 NPM1 NPNT
NPPB NPR1 NPRL3 NPW NPY1R NQO2 NR1D2 NR1H2 NR1H3 NR1I2 NR2C2 NR2F1 NR2F2 NR2F6 NR3C1 NR4A1 NR4A2 NR6A1 NRBF2 NRBP1 NRCAM NRDC NREP NRF1 NRIP1
NRL NRP1 NRSN2 NRXN1 NRXN2 NRXN3 NSA2 NSD1 NSDHL NSF NSFL1C NSL1 NSMAF NSMCE1 NSMCE2 NSMCE3 NSMCE4A NSRP1 NSUN4 NSUN5 NSUN6 NSUN7 NT5C3A NT5C3B NT5DC2
NT5DC3 NT5M NTAN1 NTHL1 NTMT1 NTN4 NTNG1 NUCB1 NUCB2 NUDC NUDCD2 NUDCD3 NUDT18 NUDT21 NUDT3 NUDT4 NUDT4B NUDT6 NUDT7 NUDT8 NUDT9 NUF2 NUFIP1 NUMA1 NUMB
NUP107 NUP133 NUP153 NUP155 NUP188 NUP205 NUP214 NUP35 NUP42 NUP50 NUP58 NUP85 NUP93 NUP98 NUPR1 NUS1 NUSAP1 NUTM1 NVL NXF1 NXN NXPH3 OARD1 OAS3 OAT
OAZ1 OBI1 OBSCN-AS1 OBSL1 OCEL1 OCIAD1 ODAD3 ODAD4 ODAM ODC1 ODF2 OFD1 OGA OGDH OGDHL OGFOD1 OGFOD2 OGFOD3 OGFR OGFRL1 OGN OGT OIP5 OIT3 OLA1
OLAH OLFML2B OLFML3 OLR1 OMA1 OMG ONECUT1 OPA1 OPA3 OPLAH OPN3 OPN5 OPRM1 OR10S1 OR1F1 OR2A25 OR2AG2 OR2L5 OR2T10 OR2V2 OR4K17 OR4K5 OR51E2 OR52E5 OR52H1
OR52Z1 OR5B21 OR5BS1 OR8G1 OR8H1 ORC1 ORC3 ORC4 ORC5 ORM1 ORM2 ORMDL2 ORMDL3 OS9 OSBP2 OSBPL10 OSBPL2 OSBPL6 OSBPL9 OSCAR OSCP1 OSER1 OSGEPL1 OSGIN1 OSGIN2
OSM OSMR OTOGL OTUB1 OTUD5 OTUD6B OTUD7A OTUD7B OTULIN OVCA2 OVOL1 OXCT1 OXLD1 OXNAD1 OXR1 P2RX4 P2RX6 P2RY6 P2RY8 P4HA2 P4HA3 P4HB PAAF1 PAAT PABIR1
PABIR3 PABPC1 PABPC4 PABPC4L PABPN1 PACRG PACSIN2 PAF1 PAFAH1B2 PAFAH2 PAH PAICS PAK1 PAK3 PALB2 PALM PALM2AKAP2 PALM3 PALMD PALS2 PAM16 PANK1 PANK2 PAQR7 PAQR8
PARD6A PARD6B PARL PARN PARP10 PARP3 PARP8 PARP9 PARS2 PARVG PATJ PATL1 PATZ1 PAX6 PAXBP1 PAXIP1 PAXX PBDC1 PBK PBRM1 PCBD2 PCBP1 PCBP2 PCBP3 PCBP4
PCCB PCDH1 PCDH15 PCDH18 PCDHA5 PCDHA7 PCDHA8 PCDHB13 PCDHB15 PCDHB8 PCDHGA2 PCDHGA8 PCED1B PCF11 PCGF1 PCGF2 PCGF5 PCGF6 PCID2 PCIF1 PCK1 PCK2 PCLAF PCM1 PCNA
PCNP PCNX1 PCNX4 PCOLCE PCSK4 PCYOX1 PCYT1A PDAP1 PDCD2 PDCD4 PDCD5 PDCD6 PDCD7 PDE11A PDE3B PDE4A PDE4C PDE4D PDE6D PDE8A PDE9A PDF PDGFB PDGFRA PDGFRB
PDHA1 PDIA6 PDK1 PDK3 PDK4 PDLIM1 PDLIM2 PDLIM5 PDLIM7 PDP2 PDPR PDS5A PDSS1 PDXDC1 PDZD2 PDZD7 PDZD8 PDZD9 PEAK1 PEAK3 PEBP1 PEBP4 PECAM1 PEF1 PEG10
PELP1 PEMT PER1 PER2 PER3 PES1 PET100 PET117 PEX10 PEX11G PEX16 PEX19 PEX26 PEX3 PEX39 PEX6 PFAS PFDN1 PFDN2 PFDN6 PFKFB2 PFKFB4 PFKM PGAM1 PGAM5
PGAP2 PGAP4 PGBD4 PGBD5 PGC PGCKA1 PGLS PGLYRP4 PGM2L1 PGRMC1 PGRMC2 PGS1 PHACTR2 PHACTR4 PHAF1 PHB1 PHB2 PHC3 PHF1 PHF10 PHF12 PHF19 PHF20 PHF20L1 PHF3
PHF7 PHF8 PHGDH PHIP PHKB PHLDA1 PHLDA3 PHLDB1 PHLDB2 PHLDB3 PHOSPHO2 PHPT1 PHRF1 PHTF2 PHYKPL PI4K2A PI4KA PI4KB PIAS2 PIDD1 PIERCE1 PIEZO2 PIF1 PIGB PIGC
PIGF PIGG PIGK PIGL PIGM PIGU PIGV PIH1D1 PIK3C2A PIK3C2B PIK3C3 PIK3CD PIK3IP1 PIK3R1 PIK3R3 PIK3R4 PIM1 PIM3 PIN1 PIN4 PINK1 PINX1 PIP4P1 PIP4P2 PIP5K1A
PIP5K1B PIP5KL1 PIPOX PISD PITHD1 PITPNA PITPNC1 PITPNM1 PITRM1 PITX3 PIWIL2 PJVK PKD2 PKDCC PKIB PKIG PKLR PKM PKMYT1 PKNOX1 PKNOX2 PKP4 PLA2G12A PLA2G15 PLA2G2C
PLA2G4B PLA2G6 PLAAT5 PLAC1 PLAUR PLCB1 PLCB2 PLCD1 PLCG2 PLCH1 PLCXD1 PLCXD2 PLD1 PLD2 PLD5 PLEC PLEKHA1 PLEKHA3 PLEKHA4 PLEKHA6 PLEKHA8 PLEKHB1 PLEKHF2 PLEKHG2 PLEKHG5
PLEKHG7 PLEKHH1 PLEKHH3 PLEKHJ1 PLEKHM1 PLEKHM3 PLEKHO2 PLIN1 PLIN4 PLK1 PLK2 PLK3 PLK4 PLK5 PLLP PLOD2 PLPP5 PLPP6 PLPPR1 PLPPR2 PLPPR3 PLRG1 PLSCR1 PLSCR2 PLTP
PLXDC1 PLXNB1 PLXNB3 PM20D2 PMEL PMM1 PMM2 PMPCA PMPCB PMS1 PMS2 PMVK PNISR PNKD PNLIPRP2 PNMA2 PNN PNP PNPLA1 PNPLA2 PNPLA6 PNPLA7 PNPLA8 PNPT1 PNRC1
PNRC2 POC1A POC1B POC5 POFUT2 POFUT3 POGK POGLUT3 POLA1 POLD3 POLD4 POLDIP2 POLDIP3 POLE2 POLE3 POLE4 POLG POLG2 POLH POLI POLN POLQ POLR1A POLR1B POLR1F
POLR1G POLR1H POLR2A POLR2C POLR2E POLR2J POLR2J3 POLR2K POLR2M POLR3D POLR3E POLR3GL POLR3K POLRMT POM121C POMP POMT1 PON1 POP1 POP4 POP7 POR POT1 POTEF POU6F1
PPA1 PPA2 PPAN PPARD PPARG PPARGC1A PPBP PPCDC PPFIA3 PPFIBP2 PPIB PPID PPIF PPIG PPIL1 PPIL3 PPIL4 PPIP5K2 PPL PPM1A PPM1B PPM1D PPM1G PPM1H PPM1L
PPM1M PPM1N PPME1 PPP1CB PPP1CC PPP1R10 PPP1R12B PPP1R12C PPP1R13L PPP1R15A PPP1R15B PPP1R16A PPP1R1C PPP1R21 PPP1R35 PPP1R36 PPP1R3C PPP1R3D PPP1R3F PPP1R42 PPP1R9A PPP2CA PPP2CB PPP2R1A PPP2R1B
PPP2R2A PPP2R2C PPP2R2D PPP2R3B PPP2R5A PPP2R5B PPP2R5C PPP4C PPP4R1 PPP4R3A PPP5D1P PPP6R1 PPP6R2 PPRC1 PPT1 PQBP1 PRAG1 PRAME PRAP1 PRC1 PRCP PRDM1 PRDM10 PRDM11 PRDM6
PRDX1 PRDX2 PRDX3 PRDX4 PRDX5 PRDX6 PRELID3A PREPL PREX1 PRG4 PRICKLE3 PRICKLE4 PRKAB1 PRKAB2 PRKACA PRKAG1 PRKCE PRKCH PRKCI PRKCSH PRKD2 PRKG1 PRKN PRKRA PRKRIP1
PRLR PRM2 PRM3 PRMT1 PRMT2IP PRMT3 PRMT5 PRMT9 PRND PRNP PROC PRODH2 PROKR1 PROP1 PROSER1 PROSER2 PROSER3 PROX1 PROZ PRPF38A PRPF4 PRPF40A PRPF6 PRPF8 PRPS2
PRPSAP1 PRPSAP2 PRR13 PRR14L PRR15 PRR19 PRR29 PRR3 PRR5 PRR5-ARHGAP8 PRR7 PRRC2A PRRC2B PRRC2C PRRG2 PRRT1B PRSS1 PRSS12 PRSS2 PRSS22 PRSS23 PRSS27 PRSS3 PRTG PRUNE1
PRXL2A PSAT1 PSCA PSD4 PSEN1 PSENEN PSG6 PSIP1 PSMA1 PSMA6 PSMB1 PSMB2 PSMB3 PSMB4 PSMB5 PSMB6 PSMB9 PSMC2 PSMC3 PSMC3IP PSMC4 PSMD1 PSMD12 PSMD3 PSMD4
PSMD5 PSMD6 PSMD8 PSMD9 PSME2 PSMF1 PSMG3 PSMG4 PSORS1C1 PSPC1 PSPH PSTK PSTPIP1 PTBP1 PTBP2 PTBP3 PTCD1 PTCD2 PTCD3 PTCH1 PTEN PTGDR2 PTGER1 PTGER4 PTGES2
PTGES3 PTGR1 PTHLH PTK2B PTMA PTOV1 PTP4A1 PTP4A2 PTPA PTPDC1 PTPN1 PTPN11 PTPN12 PTPN13 PTPN20 PTPN9 PTPRG PTPRH PTPRK PTPRN PTPRS PTRH1 PTRH2 PTS PTTG1IP
PTX3 PUM1 PUM2 PUM3 PURA PURB PUS10 PUS7L PUSL1 PVRIG PWP1 PWWP2A PXN PXYLP1 PYCR1 PYCR2 PYGL PYGO2 PYROXD2 PYURF QDPR QKI QNG1 QPCTL QRICH1
QSOX1 QTGAL QTMAN QTRT1 QTRT2 R3HCC1 R3HDM1 R3HDM2 R3HDM4 RAB10 RAB11A RAB11B RAB11FIP1 RAB11FIP3 RAB11FIP5 RAB13 RAB14 RAB17 RAB18 RAB1A RAB20 RAB21 RAB26 RAB28 RAB29
RAB2B RAB30 RAB31 RAB33B RAB34 RAB37 RAB39B RAB3D RAB3GAP2 RAB3IL1 RAB3IP RAB40C RAB43 RAB5A RAB5B RAB5C RAB5IF RAB6A RAB7A RAB7B RABEPK RABGAP1L RABGEF1 RABIF RABL2A
RABL2B RAC1 RACGAP1 RACK1 RAD1 RAD17 RAD18 RAD21 RAD21L1 RAD23A RAD23B RAD50 RAD51D RAD52 RAD54B RAD54L RAD9A RAD9B RAG1 RAI14 RALA RALB RALGAPA1 RALGAPB RALGDS
RAMAC RAMP1 RAN RANBP1 RANBP10 RANBP17 RANBP2 RANBP3 RANBP6 RANGAP1 RANGRF RAP1B RAP1GAP RAP2B RAP2C RAPGEF5 RAPGEF6 RARA RARB RARS1 RARS2 RASA2 RASAL1 RASGEF1B RASGRF1
RASGRF2 RASGRP2 RASGRP3 RASSF4 RASSF5 RASSF6 RASSF7 RASSF8 RBBP5 RBBP6 RBBP8 RBFOX2 RBL2 RBM10 RBM12 RBM14 RBM15B RBM17 RBM18 RBM20 RBM23 RBM25 RBM28 RBM3 RBM33
RBM39 RBM4 RBM41 RBM42 RBM44 RBM45 RBM47 RBM5 RBM7 RBM8A RBMX RBP4 RBPJ RBPMS RBSN RBX1 RC3H1 RC3H2 RCAN1 RCAN3 RCBTB2 RCC1 RCC1L RCC2 RCHY1
RCL1 RCN1 RDH11 RDH14 RDX RECQL5 REEP4 REEP5 REEP6 RELL2 REN REP15 REPIN1 RER1 RERE RERGL RESF1 RESP18 RETREG1 RETREG2 REV1 REV3L REX1BD REXO2 REXO4
RFC1 RFC2 RFC4 RFESD RFFL RFK RFNG RFX1 RFX2 RFX3 RFX4 RFX7 RFXANK RGL1 RGL3 RGMB RGN RGPD8 RGR RGS12 RGS14 RGS18 RGS20 RGS3 RGS5
RHBDD1 RHBDD3 RHBDF1 RHBDF2 RHCG RHEB RHEX RHOA RHOB RHOBTB3 RHOD RHOF RHOG RHOQ RHOT1 RHOT2 RHPN1 RIBC1 RIBC2 RIC1 RIC8B RIDA RILPL2 RIMKLB RIMOC1
RIN1 RIN2 RIN3 RING1 RIOK3 RIOX1 RIOX2 RIPK2 RIPK4 RITA1 RLBP1 RLF RLIM RMC1 RMDN1 RMDN2 RMDN3 RMND1 RMND5A RMND5B RNASE2 RNASE4 RNASEH1 RNASEK RNASEK-C17orf49
RNASET2 RND1 RND2 RND3 RNF111 RNF113A RNF114 RNF123 RNF13 RNF130 RNF138 RNF139 RNF14 RNF144B RNF145 RNF149 RNF166 RNF167 RNF168 RNF182 RNF183 RNF185 RNF187 RNF19A RNF19B
RNF2 RNF20 RNF212 RNF215 RNF216 RNF220 RNF24 RNF31 RNF38 RNF39 RNF40 RNF41 RNF43 RNF44 RNFT2 RNH1 RNMT RNPEPL1 RNPS1 RO60 ROCK2 ROR1 ROR2 RORC RP1L1
RP2 RPA3 RPAP1 RPAP3 RPEL1 RPF2 RPGRIP1 RPH3A RPH3AL RPIA RPL10A RPL11 RPL12 RPL13 RPL13A RPL14 RPL15 RPL17 RPL17-C18orf32 RPL18A RPL19 RPL21 RPL22 RPL22L1 RPL23
RPL23A RPL24 RPL26 RPL26L1 RPL27 RPL27A RPL3 RPL30 RPL31 RPL32 RPL34 RPL35 RPL35A RPL37 RPL38 RPL39 RPL4 RPL41 RPL5 RPL6 RPL7A RPL7L1 RPL8 RPL9 RPLP0
RPLP1 RPLP2 RPN1 RPN2 RPP14 RPP25L RPRD1A RPRD1B RPRD2 RPS11 RPS13 RPS15 RPS15A RPS16 RPS18 RPS19 RPS19BP1 RPS20 RPS24 RPS27 RPS27L RPS29 RPS3A RPS4Y1 RPS5
RPS6 RPS6KA1 RPS6KB1 RPS6KB2 RPS6KC1 RPS7 RPS8 RPTOR RPUSD3 RPUSD4 RRAGA RRAS RRAS2 RRBP1 RREB1 RRM2B RRN3 RRP1 RRP12 RRP15 RRP1B RRP36 RRP9 RRS1 RS1
RSBN1 RSBN1L RSL1D1 RSL24D1 RSPH14 RSPO1 RSRC2 RSRP1 RSU1 RTBDN RTEL1 RTEL1-TNFRSF6B RTF1 RTKN2 RTL10 RTN3 RTN4 RTP1 RTP3 RTTN RUBCN RUBCNL RUFY2 RUFY3 RUMY1
RUNDC3A RUNDC3B RUNX1 RUNX1T1 RUNX3 RUSC1 RUSF1 RUVBL1 RUVBL2 RWDD1 RWDD3 RWDD4 RXFP3 RXFP4 RXRB RYBP RYK RYR2 S100A11 S100A12 S100A14 S100A8 S100A9 S100P S100PBP
SAA4 SAAL1 SACK1A SACK1D SACK1H SACM1L SAFB2 SAG SAGE1 SALL2 SALL4 SAMD4A SAMD4B SAMD8 SAMM50 SANBR SAP18 SAP30 SAP30BP SAR1A SARDH SARNP SARS2 SART3 SASH1
SAT1 SAV1 SAXO2 SAXO4 SAXO5 SBF2 SBNO1 SBNO2 SCAF1 SCAF11 SCAF8 SCAI SCAMP2 SCAMP5 SCAND1 SCAND3 SCAP SCAPER SCARB1 SCARF2 SCFD1 SCG3 SCG5 SCGN SCIN
SCLT1 SCML4 SCN2A SCN4A SCN4B SCN8A SCNM1 SCNN1A SCNN1B SCNN1G SCO1 SCP2 SCRIB SCRT1 SCT SCUBE2 SCYL2 SDCBP2 SDE2 SDF2 SDF2L1 SDF4 SDHAF1 SDHAF3 SDHB
SDHD SDR39U1 SEC11A SEC13 SEC14L1 SEC22B SEC23A SEC23IP SEC24A SEC61A1 SEC61A2 SEC62 SECISBP2L SECTM1 SEH1L SEL1L3 SELENOH SELENOP SELENOT SELENOW SEMA3A SEMA3B SEMA3C SEMA4B SEMA4C
SEMA4D SEMA6A SEMA7A SEMG1 SENP1 SENP2 SENP7 SENP8 SEPHS1 SEPHS2 SEPSECS SEPTIN10 SEPTIN11 SEPTIN12 SEPTIN2 SEPTIN7 SEPTIN8 SEPTIN9 SERGEF SERINC1 SERINC3 SERINC4 SERINC5 SERP1 SERPINA1
SERPINA10 SERPINA11 SERPINA3 SERPINA4 SERPINA5 SERPINA7 SERPINB6 SERPINB8 SERPINC1 SERPINE1 SERPINE2 SERPINF1 SERPING1 SERPINI1 SERTAD2 SESN1 SESN2 SESTD1 SET SETD1A SETD3 SETD4 SETD5 SETD7 SETD9
SETDB1 SETMAR SEZ6 SEZ6L2 SF1 SF3A2 SF3A3 SF3B3 SF3B5 SF3B6 SFI1 SFN SFPQ SFR1 SFSWAP SFT2D2 SFTPD SFXN2 SFXN5 SGCE SGK1 SGK3 SGO2 SGPL1 SGPP1
SGPP2 SGSM3 SGTA SGTB SH2B1 SH2B2 SH2B3 SH2D3A SH2D3C SH2D4A SH2D6 SH3BGRL2 SH3BP1 SH3BP2 SH3BP5L SH3D19 SH3GL1 SH3GLB1 SH3GLB2 SH3KBP1 SH3PXD2A SH3RF1 SH3RF2 SH3TC1 SH3TC2
SH3YL1 SHANK2 SHC3 SHC4 SHFL SHH SHKBP1 SHLD2 SHLD3 SHMT2 SHOC2 SHQ1 SHTN1 SIAH1 SIGIRR SIGLEC9 SIGLECL1 SIK2 SIK3 SIKE1 SIN3A SINHCAF SIRAL2 SIRPA SIRT1
SIRT2 SIRT4 SIRT6 SIT1 SIX5 SKA1 SKA3 SKAP1 SKIC3 SKIC8 SKIDA1 SLA SLAIN2 SLAMF7 SLBP SLC10A1 SLC10A5 SLC11A1 SLC11A2 SLC12A1 SLC12A3 SLC12A6 SLC12A8 SLC12A9 SLC13A2
SLC13A3 SLC13A4 SLC15A2 SLC16A1 SLC16A10 SLC16A13 SLC16A3 SLC16A5 SLC16A9 SLC17A1 SLC17A2 SLC17A3 SLC17A5 SLC17A8 SLC18A1 SLC18B1 SLC19A2 SLC1A1 SLC1A4 SLC1A5 SLC20A2 SLC22A11 SLC22A12 SLC22A17 SLC22A31
SLC22A9 SLC23A1 SLC23A2 SLC24A2 SLC25A10 SLC25A12 SLC25A15 SLC25A16 SLC25A17 SLC25A18 SLC25A19 SLC25A21 SLC25A25 SLC25A28 SLC25A29 SLC25A3 SLC25A33 SLC25A36 SLC25A4 SLC25A40 SLC25A43 SLC25A44 SLC25A45 SLC25A51 SLC25A6
SLC26A4 SLC26A7 SLC26A9 SLC27A1 SLC27A2 SLC27A4 SLC27A5 SLC28A2 SLC28A3 SLC29A1 SLC2A11 SLC2A14 SLC2A3 SLC2A4 SLC2A4RG SLC2A7 SLC2A8 SLC2A9 SLC30A5 SLC30A6 SLC30A9 SLC31A1 SLC31A2 SLC33A1 SLC33A2
SLC34A2 SLC35A5 SLC35B1 SLC35D1 SLC35D2 SLC35F3 SLC35F5 SLC36A3 SLC36A4 SLC37A3 SLC38A1 SLC38A11 SLC38A12 SLC38A2 SLC38A4 SLC38A6 SLC38A7 SLC39A10 SLC39A11 SLC39A12 SLC39A13 SLC39A3 SLC39A8 SLC39A9 SLC3A2
SLC41A3 SLC44A1 SLC44A4 SLC45A4 SLC47A1 SLC49A3 SLC49A4 SLC4A1AP SLC4A7 SLC4A8 SLC51B SLC5A11 SLC5A6 SLC5A9 SLC60A1 SLC60A2 SLC67A1 SLC67A2 SLC6A12 SLC6A13 SLC6A14 SLC6A15 SLC6A9 SLC71A2 SLC7A1
SLC7A11 SLC7A2 SLC7A5 SLC7A6 SLC7A6OS SLC7A7 SLC9A1 SLC9A5 SLC9A7 SLC9B1 SLCO2B1 SLCO6A1 SLF1 SLF2 SLIT3 SLK SLMAP SLPI SLTM SLU7 SMAD1 SMAD2 SMAD3 SMAD5 SMAD6
SMAD7 SMAGP SMAP2 SMARCA2 SMARCA4 SMARCA5 SMARCAD1 SMARCAL1 SMARCC1 SMARCC2 SMARCD1 SMARCD2 SMARCD3 SMC1A SMC1B SMC4 SMCHD1 SMCO4 SMG5 SMG6 SMG8 SMIM12 SMIM13 SMIM14 SMIM15
SMIM18 SMIM19 SMIM20 SMIM28 SMIM5 SMO SMPD4 SMPDL3B SMU1 SMYD3 SMYD4 SNAI1 SNAI3 SNAP23 SNAP29 SNAP47 SNAPC2 SNAPC3 SNAPC5 SNED1 SNF8 SNORC SNRNP25 SNRNP27 SNRNP70
SNRPA SNRPB SNRPB2 SNRPD3 SNRPE SNRPF SNRPG SNTB2 SNTG1 SNU13 SNUPN SNW1 SNX1 SNX10 SNX12 SNX17 SNX19 SNX2 SNX21 SNX27 SNX30 SNX5 SNX9 SOAT2 SOCS2
SOCS3 SOCS4 SOCS6 SOD1 SOD2 SON SORBS2 SORBS3 SORL1 SORT1 SOS1 SOWAHC SOX13 SOX7 SP1 SP100 SP140L SP2 SP3 SP4 SPACA5 SPACA6 SPAG1 SPAG4 SPAG7
SPAG8 SPAM1 SPART SPAST SPATA1 SPATA2 SPATA20 SPATA24 SPATA31G1 SPATA45 SPATA6 SPATC1L SPATS1 SPATS2 SPATS2L SPC24 SPCS2 SPEF2 SPEN SPG21 SPG7 SPHK1 SPHK2 SPI1 SPICE1
SPIN1 SPIN3 SPINK14 SPIRE1 SPIRE2 SPNS1 SPNS3 SPOCD1 SPOCK2 SPON2 SPOP SPP1 SPPL2A SPPL2B SPPL3 SPR SPRED1 SPRED2 SPRING SPRR2D SPRTN SPRY1 SPRY4 SPRYD4 SPRYD7
SPSB2 SPTA1 SPTBN2 SPTBN4 SPTBN5 SPTLC1 SPTLC2 SPX SQLE SQOR SRA1 SRARP SRBD1 SRC SRCIN1 SRD5A3 SREBF1 SREBF2 SREK1 SREK1IP1 SRFBP1 SRGAP1 SRGAP2 SRGAP3 SRI
SRP19 SRP68 SRP72 SRP9 SRPRB SRRD SRRM1 SRRM3 SRRT SRSF1 SRSF10 SRSF11 SRSF4 SRSF7 SRSF9 SS18 SSB SSBP1 SSC4D SSH3 SSMEM1 SSR1 SSR2 SSRP1 SSTR3
SSTR5 SSUH2 SSX5 SSX7 ST13 ST20 ST3GAL1 ST3GAL5 ST3GAL6 ST6GAL1 ST7 ST7L STAMBP STAP2 STAR STARD10 STARD7 STAT1 STAT3 STAT4 STAT5A STAT6 STAU1 STAU2 STC2
STEAP2 STEAP4 STEEP1 STIL STIM1 STIM2 STIP1 STK11 STK11IP STK17A STK17B STK3 STK31 STK38L STK40 STKLD1 STMN1 STMN3 STMP1 STOM STOML1 STOML2 STON2 STPG1 STRADB
STRIP1 STRN STS STT3B STUM STX10 STX12 STX16 STX16-NPEPL1 STX18 STX1A STX1B STX8 STXBP1 STXBP2 STXBP3 STXBP4 STYK1 SUB1 SUCLA2 SUCLG1 SUCO SUFU SUGP1 SUGP2
SUGT1 SULT1A2 SULT1C2 SULT1E1 SULT2A1 SULT2B1 SULT6B1 SUMF1 SUMF2 SUMO1 SUMO2 SUN1 SUN2 SUN3 SUOX SUPT20H SUPT3H SUPT5H SUPT7L SUPV3L1 SUSD3 SUZ12 SVIL SVIP SVOP
SWI5 SWT1 SYBU SYCE1L SYCN SYCP1 SYDE2 SYF2 SYN1 SYN2 SYN3 SYNCRIP SYNE1 SYNE4 SYNGR1 SYNJ1 SYNJ2BP SYNJ2BP-COX16 SYNPO SYNPO2 SYNPR SYNRG SYP SYS1 SYS1-DBNDD2
SYT11 SYT14 SYT17 SYT7 SYTL1 SZRD1 SZT2 TAB1 TAB2 TAC1 TAC4 TACC2 TACC3 TACO1 TADA1 TADA3 TAF1 TAF12 TAF13 TAF15 TAF1D TAF2 TAF4 TAF5 TAF7L
TAF9B TAFA2 TAFA4 TAFA5 TAL1 TAMALIN TAMM41 TANGO6 TANK TAOK3 TAP2 TAPBPL TAPT1 TARBP2 TARS1 TARS2 TARS3 TAS1R1 TAS2R13 TAS2R39 TASOR TASOR2 TATDN1 TATDN3 TAX1BP1
TBC1D1 TBC1D10A TBC1D13 TBC1D14 TBC1D16 TBC1D17 TBC1D19 TBC1D22A TBC1D22B TBC1D25 TBC1D5 TBC1D8 TBC1D8B TBC1D9 TBCC TBCCD1 TBCD TBCE TBCK TBK1 TBL1X TBL1XR1 TBL3 TBP TBPL1
TBX10 TBX15 TBX3 TBX6 TBXA2R TCEA1 TCEANC TCEANC2 TCERG1 TCF12 TCF23 TCF25 TCF3 TCF4 TCF7L2 TCFL5 TCHP TCIRG1 TCN1 TCP1 TCP11L2 TCTA TCTN1 TCTN3 TDP2
TDRD1 TDRD10 TDRD7 TEAD1 TEC TECR TEF TEFM TEKT1 TENM3 TENM4 TENT2 TENT4A TENT5A TENT5B TENT5D TEP1 TES TESK2 TESMIN TET1 TEX10 TEX12 TEX14 TEX2
TEX22 TEX9 TF TFAP2A TFAP4 TFB1M TFB2M TFCP2 TFDP1 TFDP2 TFE3 TFEB TFF3 TFG TFIP11 TFPI TFRC TGFBI TGFBR3 TGIF1 TGM2 TGM4 TGS1 THADA THAP10
THAP12 THAP5 THAP6 THNSL1 THOC1 THOC2 THOC5 THOC7 THOP1 THSD4 THTPA THUMPD1 THUMPD3 THYN1 TIA1 TICAM1 TICRR TIGD1 TIGD2 TIGD5 TIGD6 TIGD7 TIMM10 TIMM10B TIMM13
TIMM17A TIMM17B TIMM22 TIMM29 TIMM44 TIMM50 TIMM9 TIMMDC1 TIMP3 TINAGL1 TINCR TIPARP TIPIN TIPRL TJAP1 TJP3 TK1 TK2 TLCD1 TLCD2 TLCD3B TLCD4 TLCD4-RWDD3 TLCD5 TLDC2
TLE1 TLE2 TLE5 TLL2 TLN1 TLN2 TLR1 TLR5 TLR6 TLR7 TM2D1 TM2D2 TM4SF1 TM4SF4 TM4SF5 TM7SF3 TM9SF3 TMA16 TMBIM1 TMBIM6 TMC7 TMC8 TMCC1 TMCC2 TMCC3
TMCO1 TMCO6 TMED2 TMED5 TMEM101 TMEM102 TMEM106A TMEM106B TMEM114 TMEM115 TMEM116 TMEM120A TMEM120B TMEM121 TMEM123 TMEM126A TMEM127 TMEM129 TMEM131 TMEM134 TMEM135 TMEM138 TMEM140 TMEM144 TMEM147
TMEM14A TMEM14B TMEM14C TMEM150A TMEM150B TMEM154 TMEM161B TMEM165 TMEM167A TMEM167B TMEM170A TMEM18 TMEM181 TMEM182 TMEM184C TMEM186 TMEM192 TMEM203 TMEM205 TMEM208 TMEM209 TMEM212 TMEM213 TMEM216 TMEM217
TMEM220 TMEM222 TMEM242 TMEM243 TMEM248 TMEM254 TMEM259 TMEM260 TMEM267 TMEM268 TMEM33 TMEM37 TMEM39A TMEM39B TMEM40 TMEM41B TMEM50B TMEM51 TMEM52 TMEM59 TMEM60 TMEM62 TMEM63A TMEM63C TMEM68
TMEM69 TMEM70 TMEM79 TMEM80 TMEM82 TMEM87A TMEM87B TMEM8B TMEM9 TMEM91 TMEM94 TMF1 TMIGD3 TMOD3 TMPPE TMPRSS13 TMPRSS3 TMPRSS4 TMPRSS9 TMSB4X TMTC1 TMTC2 TMTC4 TMUB2 TMX1
TMX2 TMX3 TMX4 TNC TNFAIP1 TNFAIP3 TNFAIP6 TNFAIP8 TNFRSF10A TNFRSF10B TNFRSF10C TNFRSF1A TNFRSF9 TNFSF13B TNFSF14 TNFSF4 TNIK TNIP1 TNIP2 TNNC1 TNNC2 TNNT2 TNPO1 TNPO2 TNRC18
TNRC6A TNRC6B TNRC6C TNS1 TNS2 TNS3 TNS4 TOB1 TOB2 TOE1 TOM1L2 TOMM20 TOMM22 TOMM34 TOMM40L TOMM5 TOMM6 TOMM70 TOP1 TOP1MT TOP3B TOPBP1 TOPORS TOR1A TOR1AIP1
TOR1AIP2 TOR2A TOX3 TOX4 TP53 TP53BP1 TP53RK TPD52 TPD52L2 TPGS2 TPH2 TPK1 TPM3 TPM4 TPRA1 TPRG1L TPRN TPST2 TPT1 TPX2 TRA2A TRABD2A TRAC TRADD TRAF2
TRAF3IP2 TRAF3IP3 TRAF6 TRAF7 TRAJ10 TRAJ11 TRAJ22 TRAJ23 TRAJ5 TRAJ6 TRAK2 TRAM1 TRAPPC1 TRAPPC11 TRAPPC12 TRAPPC13 TRAPPC14 TRAPPC2 TRAPPC2B TRAPPC4 TRAPPC5 TRAPPC6A TRAPPC8 TRAPPC9 TRAV2
TRAV5 TRBV14 TRBV15 TRDMT1 TREM1 TREM2 TREML1 TREX1 TRGJP2 TRIAP1 TRIB1 TRIB3 TRIM15 TRIM2 TRIM22 TRIM23 TRIM24 TRIM25 TRIM29 TRIM31 TRIM33 TRIM35 TRIM38 TRIM39 TRIM41
TRIM42 TRIM44 TRIM46 TRIM47 TRIM50 TRIM52 TRIM56 TRIM67 TRIM69 TRIM74 TRIP10 TRIP11 TRIP4 TRIR TRMT1 TRMT10A TRMT10B TRMT10C TRMT11 TRMT112 TRMT1L TRMT2A TRMT44 TRMT5 TRMT6
TRMT61B TRNAU1AP TRNP1 TRPC4AP TRPM2 TRPM7 TRPM8 TRPS1 TRPV2 TRUB1 TRUB2 TSC2 TSEN15 TSFM TSGA10 TSGA10IP TSHR TSKU TSLIG2 TSN TSNAXIP1 TSPAN1 TSPAN10 TSPAN19 TSPAN31
TSPAN33 TSPAN5 TSPAN6 TSPOAP1 TSPYL1 TSPYL2 TSPYL4 TSSC4 TSSK3 TSTD2 TTBK2 TTC1 TTC12 TTC13 TTC14 TTC17 TTC19 TTC21B TTC22 TTC23 TTC23L TTC27 TTC28 TTC3 TTC32
TTC33 TTC34 TTC38 TTC39A TTC39C TTC4 TTC7B TTC8 TTC9C TTI2 TTK TTL TTLL11 TTLL4 TTLL5 TTLL9 TTPAL TTR TTYH2 TUBA1C TUBA4A TUBA8 TUBB TUBB2B TUBGCP3
TUBGCP6 TUFM TUSC2 TUSC3 TUT1 TVP23B TVP23C TWF2 TWNK TXLNG TXNDC11 TXNDC12 TXNDC5 TXNDC9 TXNIP TXNL1 TXNRD1 TXNRD2 TYMP TYW3 TYW5 TZMP1 U2AF1L4 U2SURP UAP1
UBA2 UBA5 UBA52 UBA6 UBAC1 UBAC2 UBALD1 UBALD2 UBAP1 UBAP2 UBAP2L UBASH3A UBASH3B UBB UBC UBD UBE2A UBE2B UBE2D2 UBE2D3 UBE2E3 UBE2F UBE2F-SCLY UBE2G2 UBE2H
UBE2J1 UBE2L6 UBE2Q1 UBE2V1 UBE2V2 UBE2W UBE2Z UBE3C UBE3D UBE4A UBFD1 UBL5 UBL7 UBLCP1 UBN2 UBP1 UBQLN1 UBR1 UBR2 UBR4 UBR5 UBR7 UBTF UBXN1 UBXN10
UBXN11 UBXN2A UBXN2B UBXN6 UBXN7 UCHL3 UCHL5 UFD1 UFM1 UFSP2 UGGT1 UGGT2 UGP2 UGT2A3 UGT2B10 UGT2B11 UGT2B17 UGT2B4 UGT2B7 UHRF2 UIMC1 ULBP1 ULK4 UMAD1 UMOD
UMODL1 UMPS UNC119B UNC13A UNC13B UNC13D UNC45A UNC50 UNC80 UNC93A UNG UNKL UPK3BL1 UPP1 UQCC1 UQCC4 UQCC5 UQCC6 UQCR11 UQCRB UQCRC1 UQCRC2 UQCRH UQCRQ URAD
URB1 URGCP UROD UROS USF1 USF2 USF3 USH1C USP11 USP13 USP16 USP2 USP20 USP22 USP3 USP30 USP34 USP36 USP37 USP38 USP39 USP40 USP41P USP43 USP45
USP47 USP48 USP49 USP5 USP54 USP6NL USP8 USP9Y USPL1 UTP14A UTP18 UTP23 UTP25 UTP3 UTP6 UTRN UTS2 UTS2B UXT VAMP3 VAMP5 VAPA VASH2 VASP VAT1
VAV2 VAV3 VBP1 VCL VCPKMT VDR VEGFA VEGFD VEPH1 VEZT VGF VGLL4 VHL VIL1 VILL VIM VKORC1 VKORC1L1 VLDLR VMA12 VMAC VMP1 VNN3P VPS13A VPS13D
VPS18 VPS25 VPS29 VPS33A VPS35L VPS36 VPS41 VPS45 VPS4A VPS4B VPS50 VPS51 VPS52 VPS53 VPS72 VPS8 VPS9D1 VRK3 VSIG10 VSNL1 VTA1 VTN VWA5A VWA8 VWC2L
VXN WAC WAPL WARS1 WASF1 WASF2 WASHC2A WASHC2C WASHC3 WASHC4 WASHC5 WASL WBP1L WBP2 WBP4 WDFY1 WDFY3 WDHD1 WDPCP WDR11 WDR12 WDR13 WDR18 WDR20 WDR24
WDR25 WDR27 WDR31 WDR33 WDR36 WDR43 WDR44 WDR45 WDR46 WDR48 WDR59 WDR6 WDR62 WDR64 WDR7 WDR70 WDR73 WDR74 WDR76 WDR89 WDR90 WFDC1 WFDC3 WFS1 WHAMM
WHR1 WHRN WIPF1 WIPI1 WNT11 WNT2B WRAP53 WSB1 WSB2 WSCD1 WSCD2 WWC1 WWC2 WWOX WWTR1 XAB2 XAF1 XKR9 XPC XPNPEP1 XPO5 XPOT XPR1 XRCC2 XRCC4
XRCC5 XRCC6 XRN1 XRN2 XRRA1 XTBD1 XXYLT1 XYLB YAE1 YAP1 YARS1 YARS2 YBEY YBX3 YES1 YIF1A YIF1B YIPF2 YIPF7 YJU2 YKT6 YME1L1 YOD1 YPEL2 YPEL5
YTHDC1 YTHDF1 YTHDF2 YTHDF3 YWHAB YWHAH YY1AP1 ZACN ZBBX ZBED1 ZBED3 ZBED5 ZBTB1 ZBTB10 ZBTB11 ZBTB14 ZBTB18 ZBTB20 ZBTB21 ZBTB24 ZBTB25 ZBTB35 ZBTB38 ZBTB4 ZBTB40
ZBTB41 ZBTB43 ZBTB44 ZBTB45 ZBTB5 ZBTB6 ZBTB7A ZBTB7C ZBTB8B ZBTB9 ZC2HC1A ZC2HC1C ZC3H10 ZC3H11D ZC3H12A ZC3H12C ZC3H13 ZC3H15 ZC3H4 ZC3H7A ZC3H7B ZC3HAV1 ZCCHC2 ZCCHC8 ZCWPW2
ZDHHC11 ZDHHC16 ZDHHC17 ZDHHC18 ZDHHC9 ZEB1 ZEB2 ZER1 ZFAND1 ZFAND4 ZFAND5 ZFHX2 ZFP36L1 ZFP36L2 ZFP37 ZFP64 ZFP90 ZFP91 ZFP91-CNTF ZFPL1 ZFR ZFTRAF1 ZFX ZFYVE16 ZFYVE28
ZFYVE9 ZGPAT ZGRF1 ZHX1 ZHX1-C8orf76 ZHX2 ZKSCAN1 ZKSCAN2 ZKSCAN4 ZKSCAN5 ZMAT1 ZMAT2 ZMIZ1 ZMIZ2 ZMPSTE24 ZMYM3 ZMYND10 ZMYND11 ZNF101 ZNF106 ZNF114 ZNF121 ZNF14 ZNF140 ZNF146
ZNF148 ZNF155 ZNF16 ZNF165 ZNF169 ZNF17 ZNF175 ZNF177 ZNF180 ZNF181 ZNF19 ZNF197 ZNF20 ZNF205 ZNF207 ZNF213 ZNF215 ZNF217 ZNF219 ZNF221 ZNF23 ZNF230 ZNF232 ZNF234 ZNF235
ZNF24 ZNF250 ZNF256 ZNF263 ZNF266 ZNF268 ZNF274 ZNF275 ZNF276 ZNF280A ZNF280D ZNF281 ZNF283 ZNF292 ZNF296 ZNF3 ZNF30 ZNF321P ZNF324B ZNF329 ZNF331 ZNF34 ZNF343 ZNF350 ZNF354A
ZNF354B ZNF384 ZNF385A ZNF391 ZNF395 ZNF397 ZNF398 ZNF404 ZNF407 ZNF414 ZNF416 ZNF417 ZNF419 ZNF425 ZNF436 ZNF444 ZNF445 ZNF446 ZNF451 ZNF460 ZNF461 ZNF473 ZNF484 ZNF486 ZNF490
ZNF497 ZNF500 ZNF501 ZNF503 ZNF510 ZNF514 ZNF516 ZNF526 ZNF529 ZNF540 ZNF543 ZNF547 ZNF548 ZNF549 ZNF554 ZNF559 ZNF564 ZNF565 ZNF566 ZNF569 ZNF57 ZNF570 ZNF571 ZNF572 ZNF577
ZNF579 ZNF580 ZNF581 ZNF584 ZNF587 ZNF587B ZNF589 ZNF593 ZNF594 ZNF597 ZNF598 ZNF608 ZNF609 ZNF611 ZNF615 ZNF616 ZNF621 ZNF622 ZNF625 ZNF625-ZNF20 ZNF638 ZNF641 ZNF644 ZNF646 ZNF658
ZNF667 ZNF668 ZNF669 ZNF670 ZNF670-ZNF695 ZNF674 ZNF684 ZNF687 ZNF692 ZNF695 ZNF696 ZNF706 ZNF707 ZNF709 ZNF710 ZNF711 ZNF721 ZNF726 ZNF747 ZNF749 ZNF75A ZNF76 ZNF764 ZNF766 ZNF772
ZNF775 ZNF780B ZNF782 ZNF783 ZNF789 ZNF791 ZNF799 ZNF8 ZNF805 ZNF813 ZNF816 ZNF821 ZNF830 ZNF835 ZNF839 ZNF84 ZNF843 ZNF846 ZNF852 ZNF862 ZNF878 ZNF888 ZNF90 ZNF91 ZNFX1
ZNG1A ZNG1C ZNG1E ZNG1F ZNHIT1 ZNHIT2 ZNHIT3 ZNHIT6 ZNRF1 ZNRF3 ZRANB2 ZRANB3 ZSCAN12 ZSCAN16 ZSCAN18 ZSCAN30 ZSCAN4 ZSCAN5A ZSCAN5C ZSCAN9 ZSWIM4 ZSWIM7 ZW10 ZYG11A ZYX
ZZEF1
